Transcription factor: Hnf1a (HNF1 homeobox A)
Species: Mus musculus
Database: TransmiR v3, literature

Activated microRNAs (3):
- mmu-mir-192: PMID 21887698
- mmu-mir-194: PMID 21887698
- mmu-mir-194-2: PMID 21887698
